Organism: Homo sapiens
Source: Gene Ontology annotations
Aspect: biological process
Evidence codes: IEA electronic annotation; ISS sequence or structural similarity

Genes annotated directly (1):
- RAB8B (RAB8B, member RAS oncogene family): involved in, ISS; IEA

Further genes annotated to more specific terms (34):
- TESK2 (testis associated actin remodelling kinase 2)
- TRIP6 (thyroid hormone receptor interactor 6)
- ITGA2 (integrin subunit alpha 2)
- COL17A1 (collagen type XVII alpha 1 chain)
- FN1 (fibronectin 1)
- DLC1 (DLC1 Rho GTPase activating protein)
- TSPAN11 (tetraspanin 11)
- TAOK2 (TAO kinase 2)
- ITGB4 (integrin subunit beta 4)
- PIP5K1A (phosphatidylinositol-4-phosphate 5-kinase type 1 alpha)
- LAMA3 (laminin subunit alpha 3)
- PRICKLE1 (prickle planar cell polarity protein 1)
- ACTN1 (actinin alpha 1)
- SORBS1 (sorbin and SH3 domain containing 1)
- DST (dystonin)
- BCR (BCR activator of RhoGEF and GTPase)
- ARHGEF7 (Rho guanine nucleotide exchange factor 7)
- PLEC (plectin)
- CDH11 (cadherin 11)
- RHOD (ras homolog family member D)
- ACTN2 (actinin alpha 2)
- ITGA6 (integrin subunit alpha 6)
- THSD1 (thrombospondin type 1 domain containing 1)
- SRC (SRC proto-oncogene, non-receptor tyrosine kinase)
- PTPRK (protein tyrosine phosphatase receptor type K)
- LAMC1 (laminin subunit gamma 1)
- WHAMM (WASP homolog associated with actin, golgi membranes and microtubules)
- ACTN3 (actinin alpha 3)
- FERMT2 (FERM domain containing kindlin 2)
- PEAK1 (pseudopodium enriched atypical kinase 1)
- CTTN (cortactin)
- CORO2B (coronin 2B)
- RCC2 (regulator of chromosome condensation 2)
- THY1 (Thy-1 cell surface antigen)

GO term: cell-substrate junction organization
A process that is carried out at the cellular level which results in the assembly, arrangement of constituent parts, or disassembly of a cell-substrate junction. A cell-substrate junction is a specialized region of connection between a cell and the extracellular matrix.
Identifier: GO:0150115
Parent terms: is a cell junction organization
Child terms with annotated genes: cell-substrate junction assembly (33); cell-substrate junction disassembly (1)
